Set: 535 genes associated with Pain from Table 1 of Ultsch et al. (2016)
Species: Homo sapiens
Database: Enrichr library Enrichr Users Contributed Lists 2020
Set type: gene lists contributed by users
Resource: https://maayanlab.cloud/Enrichr

Genes (539):
ABCB1, ABCC3, ABCC4, ABLIM3, ACHE, ACSL6, ADAM11, ADAMTS5, ADCY1, ADCY5, ADCY8, ADCYAP1, ADCYAP1R1, ADM, ADORA1, ADORA2A, ADORA3, ADRA1D, ADRA2A, ADRA2C, ADRB2, AGER, AGTR2, AIF1, ALOX12,
ALOX5, ANO1, ANXA1, ANXA2, ANXA2P2, ANXA5, APLP2, APOD, APOE, AQP1, AQP4, AR, ARG1, ARPC1B, ARRB2, ASIC1, ASIC2, ASIC3, ATF3, ATP1A1, ATP1A2, ATP1B3, AVPR1A, BACE1, BAMBI,
BBS1, BBS4, BDKRB1, BDKRB2, BDNF, BHLHE22, BLOC1S6, C1QB, C1QC, C3, C4A, C4B, C4B_2, C5AR1, CACNA1A, CACNA1B, CACNA1E, CACNA1G, CACNA1H, CACNA2D1, CACNB3, CACNG2, CALB1, CALCA, CAMK2A,
CAMK2D, CAMK2G, CAMK4, CASP1, CASP6, CBS, CCKBR, CCL2, CCL21, CCL5, CCL7, CCND2, CCR2, CCR5, CCR7, CD14, CD274, CD38, CD4, CD40, CD74, CDK5, CDK5R1, CHRFAM7A, CHRM1,
CHRM2, CHRNA3, CHRNA4, CHRNA5, CHRNA7, CHRNB2, CHRNB4, CKMT1A, CKMT1B, CLOCK, CNGA3, CNR1, CNR2, COL9A1, COMT, CORO1A, CRABP2, CRIP2, CRIP3, CSF2, CSF2RB, CSK, CTSB, CTSH, CTSS,
CX3CR1, CXCL10, CXCL13, CXCR3, CYBB, CYP19A1, DAB1, DAO, DBH, DICER1, DISC1, DLG2, DLG4, DPP4, DPYSL4, DRD1, DRD2, DRD3, DTNBP1, DUSP6, ECE2, EDN1, EDNRA, EDNRB, EFNB1,
EFNB2, EGR1, ENPP2, EPHX2, ESR1, ESR2, F2R, F2RL1, F2RL3, FAAH, FABP3, FABP5, FABP5P3, FCGR3A, FCGR3B, FMR1, FN1, FOS, FOSB, FOXN1, FRMPD4, FSTL1, FYN, GABBR1, GABBR2,
GABRA5, GABRB3, GABRD, GABRG2, GABRR1, GAD2, GADD45A, GAL, GALR1, GALR2, GAP43, GAS7, GCH1, GFAP, GFRA1, GFRA2, GJA1, GLA, GLRA2, GLRA3, GNAO1, GNAQ, GNAZ, GPR3, GPR55,
GPR84, GRIA1, GRIA2, GRIK1, GRIN1, GRIN2A, GRIN2B, GRIN2D, GRIN3A, GRK5, GRK6, GRM2, GRM4, GRM5, GRN, GYG1, GZMM, HCN1, HCN2, HCRT, HDAC4, HDC, HINT1, HLA-DQB1, HLA-DQB2,
HLA-DRA, HLA-DRB1, HLA-DRB3, HLA-DRB4, HLA-DRB5, HMOX2, HOXB4, HOXB8, HRH1, HRH2, HRH3, HTR1A, HTR1B, HTR2A, HTR3A, HTR3B, IAPP, ICA1, IDO1, IFNG, IFNGR1, IGFBP3, IKBKE, IL10, IL17A,
IL18, IL1B, IL1R1, IL1RAP, IL33R, IL4, IL6, IL6ST, IRF8, ITPR1, KCNA1, KCNC2, KCND2, KCNIP3, KCNJ3, KCNJ5, KCNJ6, KCNJ9, KCNK10, KCNK18, KCNK2, KCNK3, KCNK9, KCNQ2, KCNQ3,
KCNS1, KCNT1, KIF1A, KIT, KLF11, KLF7, L1CAM, LAMA4, LCN2, LEP, LEPR, LGALS1, LMX1B, LPAR1, LPAR3, LPAR5, LRP1, LUM, LXN, LYN, LYST, LYZ, MAOA, MAOB, MAP2K1,
MAP2K3, MAP3K8, MAPK1, MAPK10, MAPK3, MAPK8, MAPK9, MAPT, MC1R, MGLL, MICOS10-NBL1, MIF, MME, MMP24, MMP9, MRGPRE, MT1X, MT2A, MYD88, NAV2, NBL1, NCALD, NCAM1, NDN, NEDD4L,
NEFH, NEFL, NEFM, NF1, NFE2L2, NFKB1, NGF, NGFR, NLGN2, NMNAT1, NMU, NMUR2, NOS1, NOS2, NOS3, NOX1, NOX4, NPB, NPEPPS, NPPC, NPTX1, NPY, NPY1R, NR2C2, NR2F6,
NRG1, NRN1, NSF, NT5E, NTF4, NTRK1, NTS, NTSR1, NTSR2, OPRD1, OPRK1, OPRL1, OPRM1, OSM, OXT, P2RX2, P2RX3, P2RX4, P2RX7, P2RY1, P2RY12, P2RY2, PCSK2, PCSK6, PDYN,
PENK, PER1, PER2, PICK1, PIK3CG, PIP5K1A, PIP5K1C, PIRT, PJA2, PLCB1, PLCB3, PLCB4, PLCD4, PLCL1, PLP1, PMP22, PNOC, POMC, POR, PPARA, PPP1R9B, PRKAA2, PRKAR1B, PRKCA, PRKCB,
PRKCD, PRKCE, PRKCG, PRKG1, PRL, PRLHR, PRLR, PRNP, PROK2, PROKR1, PRRX1, PRX, PTAFR, PTGDR, PTGDS, PTGER1, PTGER2, PTGER3, PTGER4, PTGES, PTGFR, PTGIR, PTGS1, PTGS2, PTH2,
PTH2R, PTN, PTP4A1, PTPN5, PTPN6, PTPRO, PTPRZ1, RAB3A, RABGGTA, RAG1, RAG2, RAMP1, RASD2, REG3A, REG3G, RELN, RET, RGS4, RGS9, RUNX1, S100A10, S100A4, S100B, S1PR1, S1PR2,
S1PR3, S1PR5, SCG2, SCN10A, SCN11A, SCN1A, SCN2B, SCN7A, SCN9A, SERPINA3, SESN2, SHC1, SIGMAR1, SLC12A2, SLC12A5, SLC12A6, SLC15A2, SLC17A6, SLC17A7, SLC17A8, SLC1A3, SLC32A1, SLC6A1, SLC6A2, SLC6A4,
SLC6A6, SNAP25, SOD2, SPARC, SPP1, SPRR1A, SPTLC1, SPTLC2, SRD5A1, SRR, SST, SSTR4, ST8SIA1, STARD13, STK39, STMN4, STOML3, STX1A, SV2B, SYN2, TAC1, TAC4, TACR1, TH, THBS4,
TIMP1, TLR2, TLR3, TLR4, TLR5, TLR9, TNF, TNFRSF1A, TNFRSF1B, TRPA1, TRPM2, TRPM3, TRPM8, TRPV1, TRPV3, TRPV4, TSPAN8, TSPO, TUBA1C, TYRP1, UCHL1, UCP2, UGT1A1, UGT1A6, UGT2B10,
UGT2B11, UGT2B15, UGT2B17, UGT2B28, UGT2B4, UGT2B7, VAMP1, VGF, VIP, VSNL1, WNK1, YWHAG, YY1, ZEB2
